Set: TG(20:2n6/22:4(7Z,10Z,13Z,16Z)/20:3n6)
Species: Homo sapiens
Database: Harmonizome dataset HMDB Metabolites of Enzymes
Link: http://www.hmdb.ca/metabolites/HMDB53538
Set type: metabolite
Association: protein-metabolite associations by manual literature curation
Measurement: association by literature curation

Genes (34):
APOA1, APOA4, APOA5, APOB, APOC3, APOE, CD36, CEL, CES1, CETP, CPT1A, CPT1B, CPT2, DGAT1, DGAT2, LIPA, LIPC, LIPE, LIPF, LIPG, LPL, MGLL, MOGAT1, MOGAT2, MOGAT3,
MTTP, P4HB, PLB1, PNLIP, PNLIPRP1, PNLIPRP2, PNPLA3, PNPLA4, SLC27A1
